neuron differentiation
Homo sapiens, Harmonizome dataset GO Biological Process Annotations 2025

The process in which a relatively unspecialized cell acquires specialized features of a neuron. (Gene Ontology, GO_0030182)

Link: http://amigo.geneontology.org/amigo/term/GO:0030182
Set type: biological process
Association: gene-biological process associations from curated gene annotations
Measurement: association by literature curation

Genes (182):
ACSL3, ACSL4, AIFM1, ALK, ANOS1, ASCL1, ASCL2, ATOH1, ATOH7, ATP2B4, ATP8A2, BCCIP, BRINP1, BRINP2, BRINP3, BRSK1, BRSK2, BTG4, CASP3, CDK5, CDK5R1, CDNF, CTF1, CTNNB1, DDIT4,
DMD, DTNB, EGFR, EMX1, EMX2, EN1, EN2, EPHA5, EPOP, ERBB2, ERBB3, ERBB4, ERCC2, ERCC3, ERCC6, FGF8, FOXA1, FOXA2, FUT9, FZD1, FZD10, FZD2, FZD4, FZD5, FZD7,
FZD8, FZD9, GLI2, GSX1, HAND2, HS6ST1, ID1, ID2, ID3, ID4, IER2, IL1RAPL1, INHBA, INSM1, INSM2, IRX1, IRX2, IRX3, IRX4, IRX5, IRX6, ISL2, ITM2C, LDB2, LHX1,
LHX2, LHX3, LHX4, LHX5, LHX6, LHX8, LHX9, LMX1A, LMX1B, LRP6, MANF, MAP2K1, MEF2C, MTPN, MYEF2, MYO7A, MYT1L, NGRN, NIF3L1, NLGN4X, NOTO, NOVA2, NR2E3, NR4A2, NRBP2,
NTRK1, NTRK2, OPHN1, OTP, OTX2, PAX6, PBX1, PBX2, PBX3, PBX4, PCSK9, PDZD2, PHOX2A, PHOX2B, PITX2, PITX3, POU3F2, POU4F2, PPT1, PTPRD, RNF112, RTN1, RTN2, RTN3, RTN4,
RUNX1, RUNX2, RUNX3, RYK, SHH, SLTM, SMARCA1, SNPH, SOX1, SOX11, SOX12, SOX14, SOX15, SOX2, SOX21, SOX3, SOX4, SPINK5, SPOCK1, SRF, TDP2, TENM1, TENM2, TENM3, TENM4,
TGFB2, TGFBR1, THOC2, UGCG, UGDH, USH2A, VAX1, VAX2, VEGFA, VSX1, VXN, WNK1, WNT1, WNT10A, WNT10B, WNT11, WNT16, WNT2, WNT2B, WNT3, WNT3A, WNT4, WNT5A, WNT5B, WNT6,
WNT7A, WNT7B, WNT8A, WNT8B, WNT9A, WNT9B, XBP1
